GO term: precorrin-2 dehydrogenase activity
Species: Escherichia coli K-12
Database: Gene Ontology annotations
Description: Catalysis of the reaction: NAD+ + precorrin-2 = 2 H+ + NADH + sirohydrochlorin.
Identifier: GO:0043115
Synonyms: 1,3-dimethyluroporphyrinogen III dehydrogenase activity; dihydrosirohydrochlorin dehydrogenase activity
Parent terms: is a oxidoreductase activity, acting on the CH-CH group of donors, NAD or NADP as acceptor
Aspect: molecular function
Evidence codes: EXP inferred from experiment; IEA electronic annotation

Genes annotated directly (1):
- cysG (siroheme synthase): enables, EXP PMID:7945210; EXP PMID:8243665; EXP PMID:9461500; IEA
